Organism: Homo sapiens
Source: Probes & Drugs

Targets (5):
- CAPN2 (calpain 2): biochemical pActivity 6.74
- CTSB (cathepsin B): biochemical pActivity 7.07
- CTSK (cathepsin K): biochemical pActivity 9.13
- CTSL (cathepsin L): biochemical pActivity 9.2
- CTSS (cathepsin S): biochemical pActivity 9.59

Compound: Cathepsin L Inhibitor
